MLX (Homo sapiens): relations recorded in curated interaction databases

MLX interacts with AKAP1 (BioGRID) [PMID 34079125]; AMPD2 (IntAct/BioGRID) [PMID 28514442, 33961781]; APEX1 (BioGRID) [PMID 28986522]; APP (BioGRID) [PMID 21832049]; BACH1 (IntAct/BioGRID) [PMID 28514442, 33961781]; BACH2 (IntAct/BioGRID) [PMID 32296183]; BEND7 (IntAct/BioGRID) [PMID 32296183]; CASK (IntAct/BioGRID) [PMID 32296183]; CCT6A (IntAct/BioGRID) [PMID 23414517]; CSNK2A1 (IntAct/BioGRID) [PMID 28514442, 33961781]; CSNK2A2 (IntAct/BioGRID) [PMID 28514442, 33961781]; CSNK2B (IntAct/BioGRID) [PMID 28514442]; CSPG5 (IntAct/BioGRID) [PMID 28514442, 33961781]; DDIT4L (IntAct/BioGRID) [PMID 32296183]; DERL1 (BioGRID) [PMID 34079125]; DHFR2 (BioGRID) [PMID 34079125]; EWSR1 (BioGRID) [PMID 24999758]; FIS1 (BioGRID) [PMID 32877691]; FKBP8 (BioGRID) [PMID 32877691]; GABARAPL1 (IntAct/BioGRID) [PMID 32296183]; GABARAPL2 (IntAct/BioGRID/HPRD) [PMID 16189514, 25416956, 31515488, 32296183]; GPC6 (BioGRID) [PMID 33961781]; H4C1 (BioGRID) [PMID 30804502]; H4C11 (BioGRID) [PMID 30804502]; H4C12 (BioGRID) [PMID 30804502].
MLX interacts with H4C13 (BioGRID) [PMID 30804502]; H4C14 (BioGRID) [PMID 30804502]; H4C15 (BioGRID) [PMID 30804502]; H4C16 (BioGRID) [PMID 30804502]; H4C2 (BioGRID) [PMID 30804502]; H4C3 (BioGRID) [PMID 30804502]; H4C4 (BioGRID) [PMID 30804502]; H4C5 (BioGRID) [PMID 30804502]; H4C6 (BioGRID) [PMID 30804502]; H4C8 (BioGRID) [PMID 30804502]; H4C9 (BioGRID) [PMID 30804502]; ID3 (IntAct/BioGRID) [PMID 18255255]; KRTAP13-3 (IntAct/BioGRID) [PMID 32296183]; LNX1 (IntAct/BioGRID) [PMID 32296183]; LNX2 (IntAct/BioGRID) [PMID 27107012]; MAD1L1 (HPRD) [PMID 10593926]; MAX (BIND) [PMID 12808131]; MEI4 (IntAct/BioGRID) [PMID 32296183]; MEOX1 (IntAct/BioGRID) [PMID 32296183]; MEOX2 (BioGRID) [PMID 32296183]; MGA (IntAct/BioGRID) [PMID 28514442, 33961781]; MLXIP (IntAct/BioGRID) [PMID 11073985, 12446771, 20027290, 28514442, 33961781]; MLXIPL (IntAct/BioGRID/HPRD) [PMID 11230181, 20382893, 28514442, 33961781]; MNT (IntAct/BioGRID/HPRD) [PMID 10918583, 11230181, 33961781]; MTCH1 (BioGRID) [PMID 32877691].
MLX interacts with MTCH2 (BioGRID) [PMID 32877691]; MXD1 (IntAct/BioGRID) [PMID 10918583, 11230181]; MXD4 (BioGRID) [PMID 10593926, 11073985]; MYC (BIND) [PMID 12808131]; NXF1 (BioGRID) [PMID 22658674]; OCIAD1 (BioGRID) [PMID 32877691]; PIAS2 (IntAct/BioGRID) [PMID 32296183]; RBM39 (IntAct/BioGRID) [PMID 25416956]; RHBDD2 (IntAct/BioGRID) [PMID 32296183]; RHOT2 (BioGRID) [PMID 32877691]; SAP30BP (IntAct/BioGRID) [PMID 18255255]; SLC25A17 (HPRD) [PMID 11073985]; SNX1 (IntAct/BioGRID) [PMID 28514442, 33961781]; SNX5 (IntAct/BioGRID) [PMID 28514442, 33961781]; TEPSIN (IntAct/BioGRID) [PMID 32296183]; TLE5 (IntAct/BioGRID) [PMID 25416956, 31515488, 32296183]; TNFSF14 (IntAct) [PMID 33179750]; TNNT2 (IntAct/BioGRID) [PMID 32296183]; TSPAN1 (HPRD) [PMID 11230181]; UBE2I (BioGRID) [PMID 32296183]; YWHAB (BioGRID) [PMID 35271311]; YWHAE (BioGRID) [PMID 35271311]; YWHAG (BioGRID) [PMID 35271311]; YWHAZ (BioGRID) [PMID 35271311]; ZBTB32 (IntAct/BioGRID) [PMID 25416956].
MLX interacts with ZNF620 (IntAct/BioGRID) [PMID 32296183].
MLX is in a complex with MLXIP (IntAct) [PMID 11073985, 14681455, 24384812]; MLXIPL (IntAct) [PMID 14681455, 17148476, 24384812]; MNT (IntAct) [PMID 10593926, 14681455, 24384812]; MXD1 (IntAct) [PMID 10593926, 14681455, 24384812]; MXD4 (IntAct) [PMID 10593926, 14681455, 24384812].